# mitotic DNA damage checkpoint signaling

Organism: Saccharomyces cerevisiae S288C
Source: Gene Ontology annotations
Aspect: biological process
Evidence codes: IBA biological aspect of ancestor; IMP mutant phenotype

A signal transduction process involved in mitotic DNA damage checkpoint.

Genes annotated directly (2):
- ELG1 (Elg1p): involved in, IMP PMID:40985265
- RAD53 (serine/threonine/tyrosine protein kinase RAD53): involved in, IBA

Further genes annotated to more specific terms (25):
- RAD24 (Rad24p)
- DPB11 (protein kinase activating protein DPB11)
- CDC7 (serine/threonine protein kinase CDC7)
- RAD9 (chromatin-binding protein RAD9)
- CDC53 (cullin CDC53)
- DOT1 (histone methyltransferase DOT1)
- DDC1 (Ddc1p)
- CHL1 (DNA helicase)
- POL2 (DNA polymerase epsilon catalytic subunit)
- MUS81 (Mus81p)
- DIA2 (DNA-binding SCF ubiquitin ligase subunit DIA2)
- MRC1 (chromatin-modulating protein MRC1)
- DBF4 (protein serine/threonine kinase activating protein DBF4)
- SGS1 (ATP-dependent DNA helicase SGS1)
- ESC2 (Esc2p)
- MRE11 (MRX complex nuclease subunit)
- BRE1 (E3 ubiquitin-protein ligase BRE1)
- FAR11 (Far11p)
- SKP1 (SCF ubiquitin ligase subunit SKP1)
- RAD6 (E2 ubiquitin-conjugating protein RAD6)
- CDC34 (SCF E2 ubiquitin-protein ligase catalytic subunit CDC34)
- MMS4 (Mms4p)
- HRT1 (SCF ubiquitin ligase complex subunit HRT1)
- CHK1 (serine/threonine protein kinase CHK1)
- MEC3 (Mec3p)

Identifier: GO:0044773
Synonyms: intracellular signaling cascade involved in mitotic DNA damage checkpoint; mitotic DNA damage checkpoint; signal transduction involved in mitotic DNA damage checkpoint
Parent terms: is a DNA damage checkpoint signaling; is a mitotic DNA integrity checkpoint signaling
Child terms with annotated genes: mitotic G2 DNA damage checkpoint signaling (5); mitotic G1 DNA damage checkpoint signaling (6); mitotic intra-S DNA damage checkpoint signaling (21)
